Organism: Homo sapiens
Source: Enrichr library Jensen DISEASES
Set type: genes associated with a disease
Resource: http://diseases.jensenlab.org/

Genes (10):
KDM5A, TIMELESS, RBM14-RBM4, PAIP2, DAOA, CSNK1D, RBM4, GPR50, CSNK1E, MZB1

Gene set: Advanced sleep phase syndrome
